# N-(Benzothiazol-2-yl)-2-phenylacetamide

Organism: Homo sapiens
Source: Probes & Drugs

Targets (6):
- CSNK1D (casein kinase 1 delta): biochemical pActivity 6.48
- NFKB1 (nuclear factor kappa B subunit 1): biochemical pActivity 4.53
- NFKB2 (nuclear factor kappa B subunit 2): biochemical pActivity 4.53
- RELA (RELA proto-oncogene, NF-kB subunit): biochemical pActivity 4.53
- RORC (RAR related orphan receptor C): biochemical pActivity 5.2
- SMN1 (survival of motor neuron 1, telomeric): biochemical pActivity 4.85
